Organism: Homo sapiens
Source: Enrichr library Rummagene signatures
Set type: gene sets mined from supplementary tables of open-access papers
Resource: https://rummagene.com/

Labelled up (97):
- ABCF1 (ATP binding cassette subfamily F member 1)
- ANKIB1 (ankyrin repeat and IBR domain containing 1)
- ANKRD37 (ankyrin repeat domain 37)
- BNIP3 (BCL2 interacting protein 3)
- BST2 (bone marrow stromal cell antigen 2)
- CEBPZ (CCAAT enhancer binding protein zeta)
- CHMP5 (charged multivesicular body protein 5)
- COPS5 (COP9 signalosome subunit 5)
- COX14 (cytochrome c oxidase assembly factor COX14)
- CTSS (cathepsin S)
- CYP2J2 (cytochrome P450 family 2 subfamily J member 2)
- CYP51A1 (cytochrome P450 family 51 subfamily A member 1)
- DESI1 (desumoylating isopeptidase 1)
- DLL1 (delta like canonical Notch ligand 1)
- EIF2AK2 (eukaryotic translation initiation factor 2 alpha kinase 2)
- EPSTI1 (epithelial stromal interaction 1)
- FAM162A (family with sequence similarity 162 member A)
- FDFT1 (farnesyl-diphosphate farnesyltransferase 1)
- FKBP11 (FKBP prolyl isomerase 11)
- HBA1 (hemoglobin subunit alpha 1)
- HBA2 (hemoglobin subunit alpha 2)
- HFE (homeostatic iron regulator)
- HK2 (hexokinase 2)
- HMGCR (3-hydroxy-3-methylglutaryl-CoA reductase)
- HMGCS1 (3-hydroxy-3-methylglutaryl-CoA synthase 1)
- HSH2D (hematopoietic SH2 domain containing)
- IFIT1 (interferon induced protein with tetratricopeptide repeats 1)
- IFIT1B (interferon induced protein with tetratricopeptide repeats 1B)
- IFITM1 (interferon induced transmembrane protein 1)
- IFITM2 (interferon induced transmembrane protein 2)
- IFITM3 (interferon induced transmembrane protein 3)
- IRF7 (interferon regulatory factor 7)
- ISG15 (ISG15 ubiquitin like modifier)
- KDM3A (lysine demethylase 3A)
- LAG3 (lymphocyte activating 3)
- LDLR (low density lipoprotein receptor)
- LGALS9 (galectin 9)
- LGALS9B (galectin 9B)
- LGALS9C (galectin 9C)
- LY6E (lymphocyte antigen 6 family member E)
- MICA (MHC class I polypeptide-related sequence A)
- MICB (MHC class I polypeptide-related sequence B)
- MSMO1 (methylsterol monooxygenase 1)
- MT1X (metallothionein 1X)
- MT2A (metallothionein 2A)
- MX1 (MX dynamin like GTPase 1)
- MX2 (MX dynamin like GTPase 2)
- MYCBP2 (MYC binding protein 2)
- MYD88 (MYD88 innate immune signal transduction adaptor)
- NAGK (N-acetylglucosamine kinase)
- NOSIP (nitric oxide synthase interacting protein)
- NXF1 (nuclear RNA export factor 1)
- OAS1 (2'-5'-oligoadenylate synthetase 1)
- OAS2 (2'-5'-oligoadenylate synthetase 2)
- OAS3 (2'-5'-oligoadenylate synthetase 3)
- OGFR (opioid growth factor receptor)
- OXSR1 (oxidative stress responsive kinase 1)
- PARP10 (poly(ADP-ribose) polymerase family member 10)
- PARP12 (poly(ADP-ribose) polymerase family member 12)
- PARP9 (poly(ADP-ribose) polymerase family member 9)
- PDE7A (phosphodiesterase 7A)
- PGAM1 (phosphoglycerate mutase 1)
- PGAM4 (phosphoglycerate mutase family member 4)
- PLSCR1 (phospholipid scramblase 1)
- PRELID1 (PRELI domain containing 1)
- PSMA6 (proteasome 20S subunit alpha 6)
- PSMB9 (proteasome 20S subunit beta 9)
- PSME2 (proteasome activator subunit 2)
- RABGAP1L (RAB GTPase activating protein 1 like)
- RBCK1 (RANBP2-type and C3HC4-type zinc finger containing 1)
- RBM43 (RNA binding motif protein 43)
- RIGI (RNA sensor RIG-I)
- RLF (RLF zinc finger)
- RNF213 (ring finger protein 213)
- RRN3 (RNA polymerase I transcription factor RRN3)
- RRN3P2 (RRN3 pseudogene 2)
- RTP4 (receptor transporter protein 4)
- RUSC1 (RUN and SH3 domain containing 1)
- SAMD9L (sterile alpha motif domain containing 9 like)
- SLC39A1 (solute carrier family 39 member 1)
- SP110 (SP110 nuclear body protein)
- SQLE (squalene epoxidase)
- STAT1 (signal transducer and activator of transcription 1)
- STAT2 (signal transducer and activator of transcription 2)
- TAP1 (transporter 1, ATP binding cassette subfamily B member)
- TLE4 (TLE family member 4, transcriptional corepressor)
- TMEM60 (transmembrane protein 60)
- TNFSF13B (TNF superfamily member 13b)
- TRANK1 (tetratricopeptide repeat and ankyrin repeat containing 1)
- TRIM21 (tripartite motif containing 21)
- TRIM25 (tripartite motif containing 25)
- TRIM56 (tripartite motif containing 56)
- TYMP (thymidine phosphorylase)
- UAP1L1 (UDP-N-acetylglucosamine pyrophosphorylase 1 like 1)
- UBE2L6 (ubiquitin conjugating enzyme E2 L6)
- XAF1 (XIAP associated factor 1)
- ZPR1 (ZPR1 zinc finger)

Gene list: PMC6567456-13287 2019 1293 MOESM5 ESM.xls-UP-SYMBOL
Study: PMC6567456
